# EGFR interacts with phospholipase C-gamma

Organism: Rattus norvegicus
Source: Reactome, Enrichment Map gene sets
Note: members projected from human orthologs

Genes (8):
- Btc (betacellulin)
- Hbegf (heparin-binding EGF-like growth factor)
- Egfr (epidermal growth factor receptor)
- Areg (amphiregulin)
- Egf (epidermal growth factor)
- Ereg (epiregulin)
- Tgfa (transforming growth factor alpha)
- Plcg1 (phospholipase C, gamma 1)

Identifier: R-RNO-212718.1
